Organism: Rattus norvegicus
Source: Rat Genome Database disease ontology annotations
Evidence codes: ISO sequence orthology

Genes annotated directly (1):
- Prkag2 (protein kinase AMP-activated non-catalytic subunit gamma 2): ISO from CTD; ISO from OMIM; ISO from ClinVar PMID:10355918; 1 more

Disease: hypertrophic cardiomyopathy 6
A familial hypertrophic cardiomyopathy that has material basis in heterozygous mutation in the gene encoding the gamma-2 regulatory subunit of AMP-activated protein kinase (PRKAG2).
Identifier: DOID:0110312
Synonyms: CMH6; familial hypertrophic cardiomyopathy 6; PRKAG2-related cardiomyopathy
Parent terms: is a familial hypertrophic cardiomyopathy
